Cell type: Endothelial cell, Mammary Gland
Species: Mus musculus
Database: CellMarker 2.0
Cell Ontology: CL:0000115
Papers: Single-Cell RNA Sequencing Unveils Unique Transcriptomic Signatures of Organ-Specific Endothelial Cells. Circulation 2020 (PMID 32929989)
Tissue: Mammary Gland
Condition: normal

Marker genes (2):
- Esam (endothelial cell-specific adhesion molecule): experiment (PMID 32929989)
- Pecaml: experiment (PMID 32929989)
